Compound: Quinine
Species: Homo sapiens
Database: DSigDB
Evidence: approved drug, PubChem bioassay activity

Targets (1):
- CYP2D6 (cytochrome P450 family 2 subfamily D member 6 (gene/pseudogene)): IC50 0.61 uM; IC50 1.8 uM; Ki 5.5 uM; Ki 15.0 uM
